# intermittent claudication

Organism: Mus musculus
Source: Alliance of Genome Resources disease annotations
Evidence codes: IEA electronic annotation

A symptom complex characterized by pain and weakness in SKELETAL MUSCLE group associated with exercise, such as leg pain and weakness brought on by walking. Such muscle limpness disappears after a brief rest and is often relates to arterial STENOSIS; muscle ISCHEMIA; and accumulation of LACTATE.

Associated genes (10):
- Eif3e (eukaryotic translation initiation factor 3, subunit E): implicated via orthology, IEA based on Eif3e (Rno)
- Casp3 (caspase 3): implicated via orthology, IEA based on Casp3 (Rno)
- Bak1 (BCL2-antagonist/killer 1): marker via orthology, IEA based on Bak1 (Rno)
- Bad (BCL2-associated agonist of cell death): marker via orthology, IEA based on Bad (Rno)
- Bax (BCL2-associated X protein): marker via orthology, IEA based on Bax (Rno)
- Agxt2 (alanine-glyoxylate aminotransferase 2): implicated via orthology, IEA based on AGXT2 (Hsa)
- Mdm2 (MDM2 proto-oncogene): marker via orthology, IEA based on Mdm2 (Rno)
- Bbc3 (BCL2 binding component 3): marker via orthology, IEA based on Bbc3 (Rno)
- Epas1 (endothelial PAS domain protein 1): implicated via orthology, IEA based on Epas1 (Rno)
- Sirt2 (sirtuin 2): marker via orthology, IEA based on Sirt2 (Rno)

Identifier: DOID:3669
Synonyms: Charcot's syndrome; intermittent vascular claudication
Parent terms: is a arteriosclerosis; is a Signs and Symptoms
